# U5 snRNP (GO:0005682)

Organism: Caenorhabditis elegans
Source: WormEnrichr library GO Cellular Component AutoRIF
Set type: genes linked to the term through PubMed papers that mention both

Genes (9):
sfa-1 teg-1 cdc-25.1 wdr-48 txl-1 uaf-1 egl-1 sart-3 usip-1
